Gene list: MP:0001629 abnormal heart rate
Species: Mus musculus
Database: Enrichr library MGI Mammalian Phenotype 2017
Set type: genes associated with a phenotype

Genes (15):
Adrb2, Agtr1a, Agtr2, Asph, Avpr1a, Cacna2d2, Chrm2, Chrm4, Ffar3, Gja1, Hcn4, Kcnj5, Myl7, Nos1, Scn5a
